# regulation of myoblast differentiation

Organism: Danio rerio
Source: Gene Ontology annotations
Aspect: biological process
Evidence codes: IBA biological aspect of ancestor

Any process that modulates the frequency, rate or extent of myoblast differentiation. A myoblast is a mononucleate cell type that, by fusion with other myoblasts, gives rise to the myotubes that eventually develop into skeletal muscle fibers.

Genes annotated directly (1):
- flot2a (flotillin 2a): involved in, IBA

Further genes annotated to more specific terms (7):
- mapk14a (mitogen-activated protein kinase 14a)
- mapk14b (mitogen-activated protein kinase 14b)
- myf6 (myogenic factor 6)
- myod1 (myogenic differentiation 1)
- rbm24a (RNA binding motif protein 24a)
- ripor2 (RHO family interacting cell polarization regulator 2)
- tmem182a (transmembrane protein 182a)

Identifier: GO:0045661
Parent terms: is a regulation of cell differentiation
Regulates: regulates myoblast differentiation
Child terms with annotated genes: negative regulation of myoblast differentiation (1); positive regulation of myoblast differentiation (6)
